regulation of low-density lipoprotein particle receptor catabolic process
Rattus norvegicus, Gene Ontology annotations

Any process that modulates the frequency, rate or extent of the chemical reactions and pathways resulting in the breakdown of low-density lipoprotein particle receptors.

Identifier: GO:0032803
Synonyms: regulation of LDLr catabolic process; regulation of LDLr catabolism; regulation of low-density lipoprotein receptor breakdown; regulation of low-density lipoprotein receptor catabolic process; regulation of low-density lipoprotein receptor catabolism; regulation of low-density lipoprotein receptor degradation
Parent terms: is a regulation of protein catabolic process; is a regulation of receptor catabolic process
Regulates: regulates low-density lipoprotein particle receptor catabolic process
Child terms with annotated genes: negative regulation of low-density lipoprotein particle receptor catabolic process (3); positive regulation of low-density lipoprotein particle receptor catabolic process (3)
Aspect: biological process
Evidence codes: IEA electronic annotation; ISO sequence orthology

Genes annotated directly (2):
- Mylip (myosin regulatory light chain interacting protein): involved in, IEA; ISO
- Pcsk9 (proprotein convertase subtilisin/kexin type 9): acts upstream of or within, ISO

Further genes annotated to more specific terms (5):
- Abca2 (ATP binding cassette subfamily A member 2)
- Anxa2 (annexin A2)
- Apoe (apolipoprotein E)
- Furin (furin (paired basic amino acid cleaving enzyme))
- Pcsk5 (proprotein convertase subtilisin/kexin type 5)
